Compound: PD046297
Species: Homo sapiens
Database: Probes & Drugs

Targets (7):
- AMPC: biochemical pActivity 4.45
- POLB (DNA polymerase beta): biochemical pActivity 4.1
- TGR: biochemical pActivity 5.1
- ALDH1A1 (aldehyde dehydrogenase 1 family member A1): biochemical pActivity 5.15
- MAPT (microtubule associated protein tau): biochemical pActivity 5.4
- RGS4 (regulator of G protein signaling 4): inhibitor; biochemical pActivity 4.74
- KMT2A (lysine methyltransferase 2A): biochemical pActivity 4.5
